polyamine transmembrane transporter activity
Saccharomyces cerevisiae S288C, Gene Ontology annotations

Enables the transfer of polyamines, organic compounds containing two or more amino groups, from one side of a membrane to the other.

Identifier: GO:0015203
Parent terms: is a transmembrane transporter activity
Child terms with annotated genes: spermine transmembrane transporter activity (4); putrescine transmembrane transporter activity (3); spermidine transmembrane transporter activity (4)
Aspect: molecular function
Evidence codes: IBA biological aspect of ancestor; IMP mutant phenotype

Genes annotated directly (5):
- GAP1 (amino acid permease GAP1): enables, IMP PMID:15707981
- HOL1 (Hol1p): enables, IMP (part of polyamine transmembrane transport) PMID:34375581
- QDR3 (Qdr3p): enables, IMP PMID:21148207; IBA
- TPO5 (Tpo5p): enables, IMP PMID:15668236
- YPK9 (putative acid anhydride hydrolase): enables, IBA

Further genes annotated to more specific terms (7):
- DUR3 (Dur3p)
- SAM3 (bifunctional polyamine/amino acid permease SAM3)
- TPO1 (polyamine transporter TPO1)
- TPO2 (spermine transporter)
- TPO3 (spermine transporter)
- TPO4 (Tpo4p)
- UGA4 (Uga4p)
